Organism: Homo sapiens
Source: MSigDB 2026.2.Hs, GO biological process

Members (115):
- PMS2 (PMS1 homolog 2, mismatch repair system component)
- TNFSF4 (TNF superfamily member 4)
- RSAD2 (radical S-adenosyl methionine domain containing 2)
- SHLD3 (shieldin complex subunit 3)
- MAD2L2 (mitotic arrest deficient 2 like 2)
- FZD5 (frizzled class receptor 5)
- HLA-E (major histocompatibility complex, class I, E)
- IL18R1 (interleukin 18 receptor 1)
- TRAF2 (TNF receptor associated factor 2)
- NLRP3 (NLR family pyrin domain containing 3)
- ARID5A (AT-rich interaction domain 5A)
- TLR9 (toll like receptor 9)
- TRAF6 (TNF receptor associated factor 6)
- WNT5A (Wnt family member 5A)
- IL18 (interleukin 18)
- RBP4 (retinol binding protein 4)
- IL21 (interleukin 21)
- CD7 (CD7 molecule)
- IL17A (interleukin 17A)
- TNFRSF14 (TNF receptor superfamily member 14)
- MZB1 (marginal zone B and B1 cell specific protein)
- IL1B (interleukin 1 beta)
- SHLD2 (shieldin complex subunit 2)
- SLAMF1 (signaling lymphocytic activation molecule family member 1)
- RIF1 (replication timing regulatory factor 1)
- CD55 (CD55 molecule (Cromer blood group))
- MLH1 (mutL homolog 1)
- LAPTM5 (lysosomal protein transmembrane 5)
- FFAR3 (free fatty acid receptor 3)
- DENND1B (DENN domain containing 1B)
- MAVS (mitochondrial antiviral signaling protein)
- MAP3K7 (mitogen-activated protein kinase kinase kinase 7)
- GALNT2 (polypeptide N-acetylgalactosaminyltransferase 2)
- IL33 (interleukin 33)
- CD244 (CD244 molecule)
- LACC1 (laccase domain multifunctional purine nucleosidase 1)
- SCIMP (SLP adaptor and CSK interacting membrane protein)
- SEMA7A (semaphorin 7A (JohnMiltonHagen blood group))
- PLCG2 (phospholipase C gamma 2)
- SIRT1 (sirtuin 1)
- CD160 (CD160 molecule)
- BTK (Bruton tyrosine kinase)
- DDX21 (DExD-box helicase 21)
- IL4 (interleukin 4)
- NR4A3 (nuclear receptor subfamily 4 group A member 3)
- MALT1 (MALT1 paracaspase)
- IL17F (interleukin 17F)
- SASH3 (SAM and SH3 domain containing 3)
- KIT (KIT proto-oncogene, receptor tyrosine kinase)
- IL5 (interleukin 5)
- MIF (macrophage migration inhibitory factor)
- DHX36 (DEAH-box helicase 36)
- HLA-G (major histocompatibility complex, class I, G)
- IL1R1 (interleukin 1 receptor type 1)
- FFAR2 (free fatty acid receptor 2)
- HK1 (hexokinase 1)
- KIR2DL4 (killer cell immunoglobulin like receptor, two Ig domains and long cytoplasmic tail 4)
- CD226 (CD226 molecule)
- IL6 (interleukin 6)
- HTR2A (5-hydroxytryptamine receptor 2A)
- IL2 (interleukin 2)
- CLEC7A (C-type lectin domain containing 7A)
- XBP1 (X-box binding protein 1)
- KMT5B (lysine methyltransferase 5B)
- INAVA (innate immunity activator)
- RIGI (RNA sensor RIG-I)
- TNFSF13 (TNF superfamily member 13)
- RAET1G (retinoic acid early transcript 1G)
- GPI (glucose-6-phosphate isomerase)
- B2M (beta-2-microglobulin)
- HLA-A (major histocompatibility complex, class I, A)
- CD86 (CD86 molecule)
- TGFB1 (transforming growth factor beta 1)
- PHB2 (prohibitin 2)
- CD74 (CD74 molecule)
- HMCES (5-hydroxymethylcytosine binding, ES cell specific)
- NMU (neuromedin U)
- TP53BP1 (tumor protein p53 binding protein 1)
- TICAM1 (TIR domain containing adaptor molecule 1)
- PHB1 (prohibitin 1)
- IL40 (interleukin 40)
- KMT5C (lysine methyltransferase 5C)
- IL10 (interleukin 10)
- F2RL1 (F2R like trypsin receptor 1)
- TNF (tumor necrosis factor)
- NOD2 (nucleotide binding oligomerization domain containing 2)
- EPHB2 (EPH receptor B2)
- CD81 (CD81 molecule)
- SHLD1 (shieldin complex subunit 1)
- PRKCZ (protein kinase C zeta)
- TNFRSF4 (TNF receptor superfamily member 4)
- MSH2 (mutS homolog 2)
- XCL1 (X-C motif chemokine ligand 1)
- BCL10 (BCL10 immune signaling adaptor)
- DDX1 (DEAD-box helicase 1)
- DEFB131A (defensin beta 131A)
- DNAJB9 (DnaJ heat shock protein family (Hsp40) member B9)
- PTPRC (protein tyrosine phosphatase receptor type C)
- TFRC (transferrin receptor)
- PGC (progastricsin)
- IL13 (interleukin 13)
- TRIM6 (tripartite motif containing 6)
- IRF5 (interferon regulatory factor 5)
- SPHK2 (sphingosine kinase 2)
- RTN4 (reticulon 4)
- STX4 (syntaxin 4)
- PAXIP1 (PAX interacting protein 1)
- CLCF1 (cardiotrophin like cytokine factor 1)
- SECTM1 (secreted and transmembrane 1)
- HLA-F (major histocompatibility complex, class I, F)
- TBX21 (T-box transcription factor 21)
- LILRB1 (leukocyte immunoglobulin like receptor B1)
- SLC7A5 (solute carrier family 7 member 5)
- KLK3 (kallikrein related peptidase 3)
- CLNK (cytokine dependent hematopoietic cell linker)

Gene set: GOBP_POSITIVE_REGULATION_OF_PRODUCTION_OF_MOLECULAR_MEDIATOR_OF_IMMUNE_RESPONSE
positive regulation of production of molecular mediator of immune response
Exact source: GO:0002702
